# axon ensheathment in central nervous system

Organism: Drosophila melanogaster
Source: Gene Ontology annotations
Aspect: biological process
Evidence codes: IEA electronic annotation; IMP mutant phenotype

The process in which a glial cell membrane closes around an axon in the central nervous system. This can be a myelinating or a non-myelinating neuron-glial interaction.

Genes annotated directly (3):
- Galphai (G protein alpha subunit i): involved in, IMP PMID:16213218; IEA
- Galphao (G protein alpha subunit o): involved in, IMP PMID:16213218; IEA
- loco (locomotion defects): involved in, IMP PMID:10079238; IMP PMID:16213218

Identifier: GO:0032291
Synonyms: ensheathment of axons in central nervous system
Parent terms: is a axon ensheathment
